Disease: congenital disorder of glycosylation type IIq
Species: Homo sapiens
Database: Alliance of Genome Resources disease annotations
Description: A congenital disorder of glycosylation type II that has material basis in an autosomal recessive mutation of the COG2 gene on chromosome 1q42.2.
Identifier: DOID:0070269
Synonyms: CDG2Q; CDG IIq; CDGIIq; COG2-CDG; COG2-related congenital disorder of glycosylation; congenital disorder of glycosylation type 2Q
Parent terms: is a congenital disorder of glycosylation type II; is a autosomal recessive disease
Evidence codes: IAGP association of genotype and phenotype

Associated genes (1):
- COG2 (component of oligomeric golgi complex 2): implicated, IAGP
